LRRC75B (Homo sapiens): relations recorded in curated interaction databases

LRRC75B interacts with DDX39A (BioGRID) [PMID 32393512].